# regulation of viral genome replication

Organism: Homo sapiens
Source: Harmonizome dataset GO Biological Process Annotations 2023
Set type: biological process
Association: gene-biological process associations from curated gene annotations
Measurement: association by literature curation

Any process that modulates the frequency, rate or extent of viral genome replication. (Gene Ontology, GO_0045069)

Genes (68):
- ADAR (adenosine deaminase RNA specific)
- ADARB1 (adenosine deaminase RNA specific B1)
- APOBEC3A (apolipoprotein B mRNA editing enzyme catalytic subunit 3A)
- APOBEC3C (apolipoprotein B mRNA editing enzyme catalytic subunit 3C)
- APOBEC3F (apolipoprotein B mRNA editing enzyme catalytic subunit 3F)
- APOBEC3G (apolipoprotein B mRNA editing enzyme catalytic subunit 3G)
- BANF1 (barrier to autointegration nuclear assembly factor 1)
- BST2 (bone marrow stromal cell antigen 2)
- BTBD17 (BTB domain containing 17)
- CCL5 (C-C motif chemokine ligand 5)
- CD28 (CD28 molecule)
- CNOT7 (CCR4-NOT transcription complex subunit 7)
- CXCL8 (C-X-C motif chemokine ligand 8)
- DDB1 (damage specific DNA binding protein 1)
- DDX3X (DEAD-box helicase 3 X-linked)
- EIF2AK2 (eukaryotic translation initiation factor 2 alpha kinase 2)
- FAM111A (FAM111 trypsin like peptidase A)
- FKBP6 (FKBP prolyl isomerase family member 6 (inactive))
- GBP7 (guanylate binding protein 7)
- HACD3 (3-hydroxyacyl-CoA dehydratase 3)
- IFI16 (interferon gamma inducible protein 16)
- IFIH1 (interferon induced with helicase C domain 1)
- IFIT1 (interferon induced protein with tetratricopeptide repeats 1)
- IFIT5 (interferon induced protein with tetratricopeptide repeats 5)
- IFITM1 (interferon induced transmembrane protein 1)
- IFITM2 (interferon induced transmembrane protein 2)
- IFITM3 (interferon induced transmembrane protein 3)
- IFNB1 (interferon beta 1)
- IFNL3 (interferon lambda 3)
- ILF3 (interleukin enhancer binding factor 3)
- ISG15 (ISG15 ubiquitin like modifier)
- ISG20 (interferon stimulated exonuclease gene 20)
- LARP1 (La ribonucleoprotein 1, translational regulator)
- LTF (lactotransferrin)
- MAVS (mitochondrial antiviral signaling protein)
- MX1 (MX dynamin like GTPase 1)
- N4BP1 (NEDD4 binding protein 1)
- NR5A2 (nuclear receptor subfamily 5 group A member 2)
- OAS1 (2'-5'-oligoadenylate synthetase 1)
- OAS2 (2'-5'-oligoadenylate synthetase 2)
- OAS3 (2'-5'-oligoadenylate synthetase 3)
- OASL (2'-5'-oligoadenylate synthetase like)
- PABPC1 (poly(A) binding protein cytoplasmic 1)
- PDE12 (phosphodiesterase 12)
- PKN2 (protein kinase N2)
- PLSCR1 (phospholipid scramblase 1)
- PPARA (peroxisome proliferator activated receptor alpha)
- PPIA (peptidylprolyl isomerase A)
- PPID (peptidylprolyl isomerase D)
- PPIE (peptidylprolyl isomerase E)
- PPIH (peptidylprolyl isomerase H)
- PROX1 (prospero homeobox 1)
- RAD23A (RAD23 nucleotide excision repair protein A)
- RNASEL (ribonuclease L)
- RSAD2 (radical S-adenosyl methionine domain containing 2)
- SHFL (shiftless antiviral inhibitor of ribosomal frameshifting)
- SLPI (secretory leukocyte peptidase inhibitor)
- SRPK1 (SRSF protein kinase 1)
- SRPK2 (SRSF protein kinase 2)
- STAU1 (staufen double-stranded RNA binding protein 1)
- TARBP2 (TARBP2 subunit of RISC loading complex)
- TMEM39A (transmembrane protein 39A)
- TNF (tumor necrosis factor)
- TNIP1 (TNFAIP3 interacting protein 1)
- TRIM6 (tripartite motif containing 6)
- VAPB (VAMP associated protein B and C)
- ZC3HAV1 (zinc finger CCCH-type containing, antiviral 1)
- ZNFX1 (zinc finger NFX1-type containing 1)

Link: http://amigo.geneontology.org/amigo/term/GO_0045069
